Organism: Homo sapiens
Source: Enrichr library MAGNET 2023
Set type: genes differentially expressed in disease samples or models against controls
Resource: https://magnet-winterlab.herokuapp.com/

Genes (159):
ACOT7, ACTG1, ASS1, ATOX1, AVPI1, B4GALNT1, BATF3, BHLHE40, BLOC1S2, BRI3BP, BTG2, CASP6, CBFA2T3, CCDC88A, CCND1, CCND3, CCR2, CD24, CD300A, CD47, CD52, CD72, CD74, CD86, CDKN2D,
CFP, CKB, CLEC10A, CLEC6A, CNN2, CORO1A, CSF2RB, CSRNP1, CTSH, CXCL16, CYTIP, DAPP1, DBNL, DDOST, DENND4A, DPYSL2, EEF1B2, EEF1G, EIF3F, EMB, ETV3, EVA1B, FABP5, FBL, FDPS,
FGL2, FGR, FLNB, FLT3, GLIPR2, GM2A, GPR132, GPR171, HM13, HSD17B10, HSPA1A, ID2, IFITM1, IFITM2, IFNGR1, IL1B, IL1R2, IL2RG, ITGAX, ITGB7, JAK2, KLRD1, KLRK1, LACTB, LIMD2,
LMNB1, LMO4, LSP1, LSR, LTB4R, MARCKSL1, MED30, MPC1, MYD88, MYO1G, NAAA, NAGA, NAPSA, NDUFA6, NR4A2, OLFM1, PAK1, PDLIM1, PFKP, PIM1, PKIB, PLBD1, PLSCR1, PMVK, PRCP,
PRKAR2A, PSMB8, PSMB9, PSME1, PTPRC, RAMP1, RARA, REL, RGS1, RIN3, RNASE6, ROGDI, RPL13, RPL14, RPL15, RPL17, RPL32, RPL39, RPL4, RPLP0, RPS11, RPS16, RPS18, RPS19, RPS4X,
RPS6, RPS7, RPSA, S100A11, SCAND1, SDF2L1, SEC61B, SELPLG, SLAMF7, SLAMF9, SPINT1, SRI, ST3GAL4, SUB1, SYNGR2, TAP1, TAX1BP3, TES, TIMP1, TMEM123, TMEM176A, TMEM176B, TMSB10, TNIP3, TRAF1,
TRAPPC5, TSPAN13, TUBA1A, UNC119, UVRAG, VASP, VRK1, YWHAH, ZYX

Gene set: MHCII High Dendritic Cells 6 Culemann Et Al. 2019
